Ganglioside GD2 (d18:1/18:0)
Homo sapiens, Harmonizome dataset HMDB Metabolites of Enzymes

Link: http://www.hmdb.ca/metabolites/HMDB04926
Set type: metabolite
Association: protein-metabolite associations by manual literature curation
Measurement: association by literature curation

Genes (39):
- B3GALT5 (beta-1,3-galactosyltransferase 5)
- B3GNT5 (UDP-GlcNAc:betaGal beta-1,3-N-acetylglucosaminyltransferase 5)
- CD1A (CD1a molecule)
- CD1B (CD1b molecule)
- CD1C (CD1c molecule)
- CD1D (CD1d molecule)
- CD1E (CD1e molecule)
- CPTP (ceramide-1-phosphate transfer protein)
- GBA2 (glucosylceramidase beta 2)
- GBGT1 (globoside alpha-1,3-N-acetylgalactosaminyltransferase 1 (FORS blood group))
- GLTP (glycolipid transfer protein)
- GLTPD2 (glycolipid transfer protein domain containing 2)
- GM2A (ganglioside GM2 activator)
- GPAA1 (glycosylphosphatidylinositol anchor attachment 1)
- LBP (lipopolysaccharide binding protein)
- NPC2 (NPC intracellular cholesterol transporter 2)
- PIGA (phosphatidylinositol glycan anchor biosynthesis class A)
- PIGB (phosphatidylinositol glycan anchor biosynthesis class B)
- PIGC (phosphatidylinositol glycan anchor biosynthesis class C)
- PIGF (phosphatidylinositol glycan anchor biosynthesis class F)
- PIGG (phosphatidylinositol glycan anchor biosynthesis class G (EMM blood group))
- PIGH (phosphatidylinositol glycan anchor biosynthesis class H)
- PIGK (phosphatidylinositol glycan anchor biosynthesis class K)
- PIGL (phosphatidylinositol glycan anchor biosynthesis class L)
- PIGM (phosphatidylinositol glycan anchor biosynthesis class M)
- PIGN (phosphatidylinositol glycan anchor biosynthesis class N)
- PIGO (phosphatidylinositol glycan anchor biosynthesis class O)
- PIGP (phosphatidylinositol glycan anchor biosynthesis class P)
- PIGQ (phosphatidylinositol glycan anchor biosynthesis class Q)
- PIGS (phosphatidylinositol glycan anchor biosynthesis class S)
- PIGT (phosphatidylinositol glycan anchor biosynthesis class T)
- PIGU (phosphatidylinositol glycan anchor biosynthesis class U)
- PIGV (phosphatidylinositol glycan anchor biosynthesis class V)
- PIGW (phosphatidylinositol glycan anchor biosynthesis class W)
- PIGX (phosphatidylinositol glycan anchor biosynthesis class X)
- PIGY (phosphatidylinositol glycan anchor biosynthesis class Y)
- PIGZ (phosphatidylinositol glycan anchor biosynthesis class Z (Gwada blood group))
- PLEKHA8 (pleckstrin homology domain containing A8)
- PLEKHA8P1 (pleckstrin homology domain containing A8 pseudogene 1)
